# telomeric repeat-containing RNA binding

Organism: Saccharomyces cerevisiae S288C
Source: Gene Ontology annotations
Aspect: molecular function
Evidence codes: IDA direct assay

Binding to long non-coding RNA molecules transcribed from subtelomeric regions in most eukaryotes. Telomeric repeat-containing RNA (TERRA) molecules consist of subtelomeric-derived sequences and G-rich telomeric repeats.

Genes annotated directly (1):
- NPL3 (mRNA-binding protein NPL3): enables, IDA PMID:32026548

Identifier: GO:0061752
Synonyms: TERRA binding
Parent terms: is a RNA binding
